GO term: detoxification of copper ion
Species: Homo sapiens
Database: Gene Ontology annotations
Description: Any process that reduces or removes the toxicity of copper ion. These include transport of copper away from sensitive areas and to compartments or complexes whose purpose is sequestration of copper ion.
Identifier: GO:0010273
Parent terms: is a detoxification of inorganic compound; part of stress response to copper ion
Child terms with annotated genes: cellular detoxification of copper ion (1)
Aspect: biological process
Evidence codes: IBA biological aspect of ancestor; IDA direct assay; IEA electronic annotation; IMP mutant phenotype; ISS sequence or structural similarity

Genes annotated directly (3):
- ATP7A (ATPase copper transporting alpha): involved in, ISS
- MUC2 (mucin 2, oligomeric mucus/gel-forming): involved in, IDA PMID:36206754
- PARK7 (Parkinsonism associated deglycase): involved in, IMP PMID:23792957; IEA

Genes annotated directly: involved in, IBA (14):
MT1G, MT2A, MT1L, MT1DP, MT3, MT1M, MT1H, MT1A, MT1F, MT1HL1, MT1X, MT4, MT1B, MT1E

Further genes annotated to more specific terms (1):
ATP7B
